Transcription factor: Klf4 (Kruppel-like transcription factor 4 (gut))
Species: Mus musculus
Database: TFLink, small-scale evidence

Targets (20):
- Agrp (agouti related neuropeptide): chromatin immunoprecipitation assay, inferred by curator [GTRD, TRRUST]; PMID 20980461, 29087512, 27924024
- Bglap2 (bone gamma-carboxyglutamate protein 2): inferred by curator [TRRUST]; PMID 22206865, 29087512
- Ccnd2 (cyclin D2): chromatin immunoprecipitation assay, inferred by curator [GTRD, TRRUST]; PMID 29087512, 17878366, 27924024
- Cdh1 (cadherin 1): inferred by curator [TRRUST]; PMID 29087512, 21746878
- Cdkn2b (cyclin dependent kinase inhibitor 2B): chromatin immunoprecipitation assay, inferred by curator [GTRD, TRRUST]; PMID 29087512, 27924024, 21746878
- Cebpb (CCAAT/enhancer binding protein beta): chromatin immunoprecipitation assay, inferred by curator [GTRD, TRRUST]; PMID 18396140, 29087512, 27924024
- Dmp1 (dentin matrix protein 1): chromatin immunoprecipitation assay, inferred by curator [GTRD, TRRUST]; PMID 23558921, 29087512, 23430263, 27924024
- Dmtf1 (cyclin D binding myb like transcription factor 1): chromatin immunoprecipitation assay, inferred by curator [GTRD, TRRUST]; PMID 23558921, 29087512, 23430263, 27924024
- Dspp (dentin sialophosphoprotein): inferred by curator [TRRUST]; PMID 29087512, 23430263
- Lefty1 (left right determination factor 1): chromatin immunoprecipitation assay, inferred by curator [GTRD, TRRUST]; PMID 16954384, 29087512, 27924024, 24161396
- Muc5ac (mucin 5, subtypes A and C, tracheobronchial/gastric): inferred by curator [TRRUST]; PMID 29087512, 23293291; inferred by curator [TRRUST]; PMID 29087512, 23293291; inferred by curator [TRRUST]; PMID 29087512, 23293291
- Nanog (Nanog homeobox): chromatin immunoprecipitation assay, inferred by curator [GTRD, ORegAnno, PAZAR, TRRUST]; PMID 20071344, 19816951, 26578589, 18971253, 27924024, 29087512
- Nanos2 (nanos C2HC-type zinc finger 2): chromatin immunoprecipitation assay, inferred by curator [GTRD, TRRUST]; PMID 27924024, 29087512, 16169848, 20946687
- Nos2 (nitric oxide synthase 2, inducible): chromatin immunoprecipitation assay, inferred by curator [GTRD, TRRUST]; PMID 27924024, 29087512, 16169848, 20946687
- Ptgs2 (prostaglandin-endoperoxide synthase 2): chromatin immunoprecipitation assay, inferred by curator [GTRD, TRRUST]; PMID 29087512, 27924024, 20946687
- Rlim (ring finger protein, LIM domain interacting): chromatin immunoprecipitation assay, inferred by curator [GTRD, TRRUST]; PMID 27924024, 29087512, 11013082
- Serpine1 (serine (or cysteine) peptidase inhibitor, clade E, member 1): inferred by curator [TRRUST]; PMID 29087512, 16169848
- Slurp1 (secreted Ly6/Plaur domain containing 1): chromatin immunoprecipitation assay, inferred by curator [GTRD, TRRUST]; PMID 23139280, 29087512, 27924024
- Snai2 (snail family zinc finger 2): chromatin immunoprecipitation assay, inferred by curator [GTRD, TRRUST]; PMID 22937066, 29087512, 27924024
- Sprr2a1 (small proline-rich protein 2A1): inferred by curator [TRRUST]; PMID 10431239, 29087512
